ESRP1
Homo sapiens, miEAA, miRTarBase mature

microRNAs (15):
hsa-miR-202-5p, hsa-miR-25-3p, hsa-miR-32-5p, hsa-miR-335-5p, hsa-miR-337-3p, hsa-miR-363-3p, hsa-miR-367-3p, hsa-miR-377-3p, hsa-miR-455-3p, hsa-miR-4659a-3p, hsa-miR-4659b-3p, hsa-miR-6516-5p, hsa-miR-6875-3p, hsa-miR-92a-3p, hsa-miR-92b-3p
